Gene list: Homeobox domain
Species: Homo sapiens
Database: Harmonizome dataset InterPro Predicted Protein Domain Annotations
Link: https://www.ebi.ac.uk/interpro/entry/IPR001356
Set type: protein domain
Association: protein-protein domain associations by sequence similarity to domain signatures
Measurement: association by computational motif search

Genes (233):
ADNP ADNP2 ALX1 ALX3 ALX4 ANHX ARGFX ARX BARHL1 BARHL2 BARX1 BARX2 BSX CDX1 CDX2 CDX4 CERS2 CERS3 CERS4 CERS5 CERS6 CRX CUX1 CUX2 DBX1
DBX2 DLX1 DLX2 DLX3 DLX4 DLX5 DLX6 DMBX1 DPRX DRGX DUX1 DUX3 DUX4 DUX5 DUXA EMX1 EMX2 EN1 EN2 ESX1 EVX1 EVX2 GBX1 GBX2 GSC
GSC2 GSX1 GSX2 HDX HESX1 HHEX HLX HMBOX1 HMX1 HMX2 HMX3 HNF1A HNF1B HOMEZ HOPX HOXA1 HOXA10 HOXA11 HOXA13 HOXA2 HOXA3 HOXA4 HOXA5 HOXA6 HOXA7
HOXA9 HOXB1 HOXB13 HOXB2 HOXB3 HOXB4 HOXB5 HOXB6 HOXB7 HOXB8 HOXB9 HOXC10 HOXC11 HOXC12 HOXC13 HOXC4 HOXC5 HOXC6 HOXC8 HOXC9 HOXD1 HOXD10 HOXD11 HOXD12 HOXD13
HOXD3 HOXD4 HOXD8 HOXD9 IRX1 IRX2 IRX3 IRX4 IRX5 IRX6 ISL1 ISL2 LBX1 LBX2 LEUTX LHX1 LHX2 LHX3 LHX4 LHX5 LHX6 LHX8 LHX9 LMX1A LMX1B
MEIS1 MEIS2 MEIS3 MEOX1 MEOX2 MIXL1 MKX MNX1 MSX1 MSX2 NANOG NANOGNB NKX1-2 NKX2-1 NKX2-2 NKX2-3 NKX2-4 NKX2-5 NKX2-6 NKX2-8 NKX3-1 NKX3-2 NKX6-1 NKX6-2 NKX6-3
NOBOX NOTO ONECUT1 ONECUT2 ONECUT3 OTP OTX1 OTX2 PAX3 PAX4 PAX6 PAX7 PBX1 PBX2 PBX3 PBX4 PDX1 PHOX2A PHOX2B PITX1 PITX2 PITX3 PKNOX1 PKNOX2 POU1F1
POU2F1 POU2F2 POU2F3 POU3F1 POU3F2 POU3F3 POU3F4 POU4F1 POU4F2 POU4F3 POU5F1 POU5F1B POU5F2 POU6F1 POU6F2 PROP1 PRRX1 PRRX2 RAX RAX2 RHOXF1 RHOXF2 RHOXF2B SATB1 SATB2
SHOX SHOX2 SIX1 SIX2 SIX3 SIX4 SIX5 SIX6 TGIF1 TGIF2 TGIF2LX TGIF2LY TLX1 TLX2 TLX3 TPRX1 TSHZ1 TSHZ2 TSHZ3 UNCX VAX1 VAX2 VENTX VSX1 VSX2
ZEB1 ZEB2 ZFHX2 ZFHX3 ZFHX4 ZHX1 ZHX2 ZHX3
